PI4KA lipid kinase complex
Homo sapiens, HGNC gene groups

The first step in PM phosphoinositide synthesis is the conversion of phosphatidylinositol (PI) to PI4P, the precursor of PI(4,5)P2 and PI(3,4,5)P3 This conversion is catalyzed by the PI4KIIIα complex. References: PMID:29229838, PMID:24360784, PMID:26571211.

Identifier: HGNC group 1588

Members (5):
- HYCC1 (hyccin PI4KA lipid kinase complex subunit 1)
- HYCC2 (hyccin PI4KA lipid kinase complex subunit 2)
- PI4KA (phosphatidylinositol 4-kinase alpha)
- TTC7A (tetratricopeptide repeat domain 7A)
- TTC7B (tetratricopeptide repeat domain 7B)
